# ZNF430 (zinc finger protein 430)

Organism: Homo sapiens
Source: ChEA3 tissue library, innate immunity
Content: genes co-expressed with the factor in samples of this tissue

Co-expressed genes (300):
PDE4C, TRAPPC2, ADGRD2, POU5F2, NUGGC, ZNF383, HYKK, CTCFL, NANOG, CYP4F8, DOCK8-AS1, ZNF490, ASB8, NUP42, RASSF6, RP1L1, RP5-1000K24.2, SLC60A2, ZNF662, COL20A1, OR7D2, UBE2Q2P1, ZNF850, RP11-382D8.5, RP11-586D19.1,
DAPK2, RP11-15G8.1, ZNF426, TCF23, PKD1L2, ZNF724, C4orf36, RP11-583F2.1, ELMOD3, ZNF969P, CA5B, C2CD3, PTGES3L, TMEM116, KIAA2012, AP4S1, TPD52L1, IYD, ZNF765, AC008686.1, RP1-76C18.1, TSPAN10, OPRD1, TPTE2P2, MRLN,
VSIG1, RPL21P122, HSD17B2, RP11-307A17.2, SLC26A8, LINC02898, DMAC2L, LRRC57, SLC28A2, ASPA, ERCC4, SLCO1A2, AC007326.1, HMCN2, KCNJ14, TAS2R4, SLFN12L, MTPAP, GP2, FAM221A, RP11-455G16.1, AC009967.3, ADGRF1, GCNT3, CYP3A5,
CASP16P, MRPS17P1, ANKRD62, ANKS4B, ARL17B, EDRF1, SPATA6L, KIR3DX1, DENND2C, EYS, ATP5MGL, GABPB2, MEIOC, RP5-1063M23.3, ARHGAP28, CFAP299, SACK1F, CTD-2521M24.4, TRPM6, ABHD1, FBXO48, ABHD12B, C1orf167, CCL28, HMGB1P8,
FAM9C, PLPP2, SLC22A9, XPNPEP3, ZNF321P, CYB5R5, FTLP6, ZNF674, RP11-566K19.12, HTN3, HSFY1, INPP5B, GANC, ASB18, MCPH1, EFCAB3, KLRD1, ZNF578, CYP17A1, YWHAQP5, DYNAP, OLA1P3, FBXO24, ADRA1A, SFXN2,
C4BPB, NPFFR1, LRRC74B, MPLKIP, RASEF, FBXO40, SPATA4, LRRC34, CRX, CYP1A2, SLC27A5, NR2C1, TEX35, MOBP, CCDC198, PROM2, SLC35E3, TMEM40, EFCAB12, ZNF813, CYP4F3, ASB4, TMPRSS11BNL, IGFL4, EFCAB5,
AP1S3, GPLD1, GADL1, CCDC125, GTF2H2, VTI1A, ZNF556, ZNF716, GTF2IRD2, FAM228B, SYT12, TRIM72, AL049794.1, TSSC2, TMEM213, ZNF675, ALG14, ZNF101, ZNF208, BTNL9, ZNF788P, EHMT1, ACOXL, AL354828.2, SRARP,
PGBD2, RAD54L2, ZNF100, PTPN3, GREB1, LYPD5, TRIM73, TERB1, ZNF506, SH3TC2, RP11-153I24.5, ZNF665, PCBD2, ZNF273, GRM7, NOS1, NWD1, SAR1B, RPS6P20, CYSLTR1, ZNF891, DCDC1, SEC14L6, ZNF396, SCRG1,
TMEM78, NPAP1, CA5A, MOG, RP3-499B10.3, MYH7B, ZNF562, ZRANB3, SPRYD4, LETM2, NCMAP, PDZD7, TRMT10B, LHFPL5, ZNF557, TAF8, CDKL1, FBXL18, AGBL1, ZNF440, AC004813.1, IZUMO2, MTO1, PUS7L, SPINK9,
CCDC169, TMEM239, BANK1, CTB-134H23.3, KCNK3, KLC3, POU5F1B, INO80C, SLC25A45, ANKRD44, C2orf81, P2RX5-TAX1BP3, DLEU1, RP11-286N22.8, HINFP, RHD, CTD-2206N4.4, MYCBPAP, C1orf210, RSPH10B, MTRF1, RP11-749H20.3, LMOD3, ANKLE1, MMS22L,
PDE6A, ZNF761, CYP27C1, GRM6, SLC36A2, PTCHD1, DFFB, KIF6, ZNF169, METTL8, WNK4, CELA2A, ZNF37A, ZBTB35, MSANTD1, TIMM23B, RAD9B, ZNF583, CDC42SE2, POTEI, WFDC1, HELB, SPTB, SLC25A16, PCDHB1,
GSTO2, RP11-44F14.1, CCDC122, RP11-730A19.5, BNIP3P28, GPALPP1, STMND1, H2BC26, MIER1, MCF2L2, CATSPERG, HTR3B, MRPL48, STK31, MPV17L, SLC1A6, AKAP19, ZNF26, WHAMMP3, RDH16, RHBG, ZNF493, CENPK, MDS2, RP11-1348G14.1
